Organism: Drosophila melanogaster
Source: FlyEnrichr library GO Biological Process GeneRIF Predicted zscore
Set type: genes predicted for the term from their co-expression with genes already linked to it

Genes (82):
alpha-Spec, AMPKalpha, AP-2alpha, Asx, Atx2, Axn, bab2, boss, botv, bs, Ca-alpha1D, cac, CanA1, Dab, DCTN1-p150, didum, DMAP1, dnr1, DopEcR, EndoA, Fife, flfl, Fur1, fzy, GEFmeso,
GluClalpha, Gr5a, Gr61a, hiw, hppy, Ir84a, Khc-73, kst, Letm1, LIMK1, Mmp2, mon2, na, NaCP60E, Nmdar1, nompC, NSD, Nup214, oc, Or49a, Or83c, oxt, pasha, Pi4KIIIalpha, Piezo,
pnr, PPO3, Prosap, Pvf2, Pvr, pyd, qvr, Rap1, ras, RhoGAP100F, rtp, RyR, sca, Scr, sky, sli, slo, Spt5, Srrm1, ssx, su(Hw), syd, tay, trbl, trio,
tutl, unc79, unc80, Vav, Vps13, wfs1, zip

Gene list: calcium ion homeostasis (GO:0055074)
